# LOXL1

Organism: Homo sapiens
Source: Harmonizome dataset Pathway Commons Protein-Protein Interactions
Set type: interacting protein
Association: protein-protein associations from low-throughput or high-throughput protein-protein interaction data
Measurement: association by data aggregation

lysyl oxidase-like 1. This gene encodes a member of the lysyl oxidase gene family. The prototypic member of the family is essential to the biogenesis of connective tissue, encoding an extracellular copper-dependent amine oxidase that catalyses the first step in the formation of crosslinks in collagens and elastin. A highly conserved amino acid sequence at the C-terminus end appears to be sufficient for amine oxidase activity, suggesting that each family member may retain this function. The N-terminus is poorly conserved and may impart additional roles in developmental regulation, senescence, tumor suppression, cell growth control, and chemotaxis to each member of the family. [provided by RefSeq, Jul 2008] (NCBI Entrez Gene Database, 4016)

Genes (10):
- MFAP2 (microfibril associated protein 2)
- FBLN5 (fibulin 5)
- ATXN1 (ataxin 1)
- TLL2 (tolloid like 2)
- PCOLCE (procollagen C-endopeptidase enhancer)
- BMP1 (bone morphogenetic protein 1)
- CUL2 (cullin 2)
- ELN (elastin)
- TLL1 (tolloid like 1)
- MFAP5 (microfibril associated protein 5)

Link: http://www.ncbi.nlm.nih.gov/gene/4016
